Organism: Homo sapiens
Source: miEAA, NPInter mature

microRNAs (54):
hsa-miR-103a-2-5p, hsa-miR-130a-3p, hsa-miR-130b-3p, hsa-miR-133b, hsa-miR-138-2-3p, hsa-miR-154-3p, hsa-miR-181b-3p, hsa-miR-185-3p, hsa-miR-186-3p, hsa-miR-193b-3p, hsa-miR-21-3p, hsa-miR-212-5p, hsa-miR-23a-3p, hsa-miR-23b-3p, hsa-miR-23c, hsa-miR-301a-3p, hsa-miR-301b-3p, hsa-miR-302a-3p, hsa-miR-302b-3p, hsa-miR-302d-3p, hsa-miR-302e, hsa-miR-320b, hsa-miR-320c, hsa-miR-320d, hsa-miR-324-3p,
hsa-miR-330-3p, hsa-miR-338-3p, hsa-miR-3666, hsa-miR-372-3p, hsa-miR-373-3p, hsa-miR-374a-3p, hsa-miR-374b-3p, hsa-miR-375-3p, hsa-miR-376a-3p, hsa-miR-376b-3p, hsa-miR-4262, hsa-miR-4295, hsa-miR-4306, hsa-miR-4429, hsa-miR-454-3p, hsa-miR-4644, hsa-miR-487a-3p, hsa-miR-493-5p, hsa-miR-520a-5p, hsa-miR-520b-3p, hsa-miR-520c-3p, hsa-miR-520d-5p, hsa-miR-520e-3p, hsa-miR-590-3p, hsa-miR-6088,
hsa-miR-613, hsa-miR-668-3p, hsa-miR-7-2-3p, hsa-miR-708-3p

microRNA set: CHTOP
